lipid transport involved in lipid storage
Drosophila melanogaster, Gene Ontology annotations

The directed movement of lipids into cells that is part of their accumulation and maintenance.

Identifier: GO:0010877
Parent terms: is a lipid transport; part of lipid storage
Aspect: biological process
Evidence codes: IMP mutant phenotype

Genes annotated directly (2):
- apolpp (apolipophorin): involved in, IMP PMID:31422916
- snz (snazarus): involved in, IMP PMID:31422916
